# TG(18:1(9Z)/18:4(6Z,9Z,12Z,15Z)/20:5(5Z,8Z,11Z,14Z,17Z))

Organism: Homo sapiens
Source: Harmonizome dataset HMDB Metabolites of Enzymes
Set type: metabolite
Association: protein-metabolite associations by manual literature curation
Measurement: association by literature curation

Genes (34):
CPT1B CEL LIPA APOC3 LIPG APOA5 PNPLA4 SLC27A1 CD36 APOE PLB1 CPT1A CETP LIPC MOGAT2 P4HB PNLIP LIPE PNLIPRP2 DGAT1 MTTP MOGAT1 PNLIPRP1 LPL CPT2
LIPF PNPLA3 APOA4 APOB APOA1 MOGAT3 CES1 MGLL DGAT2

Link: http://www.hmdb.ca/metabolites/HMDB50197
